cholangiocarcinoma (part 1 of 2)
Mus musculus, Rat Genome Database disease ontology annotations

A bile duct adenocarcinoma that has material basis in bile duct epithelial cells.

Identifier: DOID:4947
Synonyms: adult primary cholangiocarcinoma; adult primary cholangiocellular carcinoma; cholangiocarcinomas; Cholangiocellular Carcinoma; cholangiocellular carcinomas; cholangiosarcoma
Parent terms: is a bile duct adenocarcinoma
Child terms with annotated genes: extrahepatic bile duct carcinoma (5); intrahepatic cholangiocarcinoma (33)
Evidence codes: EXP inferred from experiment; IAGP association of genotype and phenotype; IMP mutant phenotype; ISO sequence orthology

Genes annotated directly (350):
- Abca1: ISO from ClinVar PMID:10431237
- Abcc2: susceptibility, ISO PMID:19451719
- Acbd5: ISO from ClinVar PMID:25741868
- Acot9: ISO from ClinVar PMID:25741868
- Actn4 (actinin alpha 4): ISO from ClinVar PMID:25741868
- Acvrl1 (activin A receptor, type II-like 1): ISO from ClinVar PMID:25741868
- Adamts10 (ADAM metallopeptidase with thrombospondin type 1 motif 10): ISO from ClinVar PMID:25741868
- Adrb2: ISO PMID:16292515
- Akap9: ISO from ClinVar PMID:28492532
- Alb: disease progression, ISO PMID:10776430; ISO PMID:17545000; ISO PMID:20431764
- Aldh7a1: ISO from ClinVar PMID:25741868
- Alox5: ISO PMID:18507031
- Ank2 (ankyrin 2, brain): ISO from ClinVar PMID:25741868
- Ankrd1: ISO from ClinVar PMID:19608031
- Ankrd11 (ankyrin repeat domain 11): ISO from ClinVar PMID:25741868
- Anxa2: ISO from ClinVar | disease progression, ISO PMID:20493868
- Anxa8: ISO PMID:19376120
- Apc: ISO from ClinVar; ISO PMID:10212000; ISO PMID:15467712
- Apoa1: ISO PMID:19486127
- Arhgap24: ISO from ClinVar PMID:28492532
- Arid1a: ISO from ClinVar; ISO from CTD PMID:24185509
- Arl6ip1: ISO from ClinVar PMID:28492532
- Asph: ISO PMID:21898484
- Atg101: disease progression, ISO PMID:35592424
- Atp13a4: ISO from ClinVar PMID:25741868
- Auh (AU RNA binding protein/enoyl-coenzyme A hydratase): ISO from ClinVar PMID:25741868
- Bap1: ISO from CTD PMID:24185509
- Birc6: ameliorates, ISO PMID:31964418
- Braf: IAGP PMID:12692057
- C1qc: ISO from ClinVar PMID:25741868
- C3: ISO from ClinVar PMID:25741868
- Ca8: ISO from ClinVar PMID:25741868
- Cacna1h: ISO from ClinVar PMID:25741868
- Cacna1s: ISO from ClinVar PMID:25741868
- Capn3: ISO from ClinVar PMID:10330340
- Cask: ISO from ClinVar PMID:25741868
- Casz1: ISO from ClinVar PMID:25741868
- Cblif: ISO from ClinVar PMID:25741868
- Cbs: ISO from ClinVar PMID:25741868
- Cd101: ISO from ClinVar PMID:25741868
- Cdk5rap2: ISO from ClinVar PMID:25741868
- Cdkn2a: onset, ISO PMID:15619210
- Cep120: ISO from ClinVar PMID:28492532
- Cep164: ISO from ClinVar PMID:25741868
- Cep63: ISO from ClinVar PMID:18414213
- Chrng: ISO from ClinVar PMID:28492532
- Clcn2: ISO from ClinVar PMID:25741868
- Clcnka: ISO from ClinVar PMID:25741868
- Clpb: ISO from ClinVar PMID:25741868
- Coasy: ISO from ClinVar PMID:25741868
- Cog2 (component of oligomeric golgi complex 2): ISO from ClinVar PMID:25741868
- Col1a2: ISO from ClinVar PMID:25741868
- Col4a2: ISO from ClinVar PMID:25741868
- Col6a3: ISO from ClinVar PMID:18414213
- Col9a3: ISO from ClinVar PMID:25741868
- Coq8a: ISO from ClinVar PMID:25741868
- Cp: ISO from ClinVar PMID:25741868
- Cplane1: ISO from ClinVar PMID:25741868
- Ctnnd2 (catenin delta 2): ISO from ClinVar PMID:25741868
- Ctps1: ISO from ClinVar PMID:25741868
- Cxcl15: ISO from ClinVar PMID:18550579
- Cyb5a: ISO from ClinVar PMID:25741868
- Cycs: ISO from ClinVar; ISO PMID:19788692
- Cyp24a1: ISO PMID:23375797
- Dcstamp: ISO from ClinVar PMID:25741868
- Dctn1: ISO from ClinVar PMID:19506225
- Depdc5: ISO from ClinVar PMID:25741868
- Dhodh: ISO from ClinVar PMID:25741868
- Dmgdh: ISO from ClinVar PMID:25741868
- Dnah5 (dynein, axonemal, heavy chain 5): ISO from ClinVar PMID:25741868
- Dnajc13: ISO from ClinVar PMID:25741868
- Dnajc21: ISO from ClinVar PMID:25741868
- Dnase1l3 (deoxyribonuclease 1-like 3): ISO from ClinVar PMID:25741868
- Dnmt1: ISO from ClinVar PMID:25741868
- Dpyd: ISO from ClinVar PMID:10071185
- Eftud2: ISO from ClinVar PMID:25741868
- Egf: ISO from ClinVar PMID:25741868
- Egfr: ISO from CTD PMID:17341899
- Eif2ak4: ISO from ClinVar PMID:28492532
- Eif2b3: ISO from ClinVar PMID:25741868
- Elac2: ISO from ClinVar PMID:28492532
- Eng: ISO from ClinVar PMID:24033266
- Epo: ISO PMID:23052842
- Epor: ISO PMID:23052842
- Eps8 (EGFR pathway substrate 8): ISO from ClinVar PMID:24033266
- Erbb2: ISO from CTD PMID:16818635
- Ezh2: disease progression, ISO PMID:24179546
- Fasl: ISO PMID:11029528
- Fat1: ISO from ClinVar PMID:25741868
- Fat2: ISO from ClinVar PMID:28492532
- Fbln5: ISO from ClinVar PMID:25741868
- Fgd4: ISO from ClinVar PMID:25741868
- Fgf2: ISO PMID:11478488
- Fgfr2: ISO from ClinVar PMID:11781872; ISO from CTD PMID:26258846
- Fig4: ISO from ClinVar PMID:25741868
- Flad1 (flavin adenine dinucleotide synthetase 1): ISO from ClinVar PMID:25741868
- Frem1: ISO from ClinVar PMID:25741868
- Fscn1: disease progression, ISO PMID:19721413
- Galns: ISO from ClinVar PMID:25741868
- Gbf1: ISO from ClinVar PMID:25741868
- Gckr: ISO from ClinVar PMID:28492532
- Gnas: ISO from CTD PMID:22561520; ISO from ClinVar PMID:25741868 | disease progression, ISO PMID:17356712
- Golim4 (golgi integral membrane protein 4): ISO from ClinVar PMID:25741868
- Grhl2: ISO from ClinVar PMID:24033266
- Grin2a: ISO from ClinVar PMID:28492532
- Gsdme: ISO from ClinVar PMID:25741868
- Gsn: ISO from ClinVar PMID:25741868
- Gsr: ISO from ClinVar PMID:25741868
- Gstm1: ISO PMID:24049014
- Gstp1: ISO PMID:15467712 | treatment, ISO PMID:12805482
- Hacd1: ISO from ClinVar PMID:28492532
- Hadhb: ISO from ClinVar PMID:25741868
- Hdac6: ISO PMID:23370327
- Hey1: ISO from ClinVar PMID:25741868
- Hgf: ISO PMID:10827151; ISO PMID:16974053
- Hira (histone cell cycle regulator): ISO from ClinVar PMID:25741868
- Hnf1b: ISO from CTD PMID:39887605
- Hpd: ISO from ClinVar PMID:25741868
- Idh1: ISO from CTD PMID:24185509
- Idh2: ISO from CTD PMID:24185509
- Ikbkb: ISO from ClinVar PMID:25741868
- Ikzf1: ISO from ClinVar PMID:25741868
- Il1r2: disease progression, ISO PMID:31687280
- Il4ra: ISO PMID:18798553
- Il6: ISO PMID:15011822; ISO from CTD PMID:17621267; ISO PMID:28925763
- Ins2: disease progression, ISO PMID:31687280
- Irf7: ISO from ClinVar PMID:25741868
- Itpr1: ISO from ClinVar PMID:28492532
- Jak3: ISO from ClinVar PMID:25741868
- Kank1 (KN motif and ankyrin repeat domains 1): ISO from ClinVar PMID:25741868
- Kars1: ISO from ClinVar PMID:25741868
- Kat2b: ISO from ClinVar PMID:25741868
- Katnip: ISO from ClinVar PMID:25741868
- Kcnd2: ISO from CTD PMID:34418280
- Kif5a: ISO from ClinVar PMID:25741868
- Kit: disease progression, ISO PMID:31687280
- Kmt2c: ISO from ClinVar; ISO from CTD PMID:22561520
- Kras: ISO from CTD PMID:22561520
- Krt7: ISO PMID:18393293
- Lama5 (laminin, alpha 5): ISO from ClinVar PMID:25741868
- Lamc1: ISO from ClinVar PMID:25741868
- Lamc3: ISO from ClinVar PMID:25741868
- Lat: ISO from ClinVar PMID:25741868
- Lig1: ISO from ClinVar PMID:24033266
- Lpl: ISO from ClinVar PMID:25741868
- Lrba: ISO from ClinVar PMID:28492532
- Lss: ISO from ClinVar PMID:17576681
- Lyst: ISO from ClinVar PMID:24033266
- Map3k6: ISO from ClinVar PMID:25741868
- Mapk8ip3: ISO from ClinVar PMID:25741868
- Mdm2: ISO from ClinVar | disease progression, ISO PMID:15619210
- Med13l: ISO from ClinVar PMID:25741868
- Met: ISO from ClinVar PMID:25741868 | disease progression, ISO PMID:14656942; ISO PMID:16818635
- Mfap5: ISO from ClinVar PMID:25741868
- Mgmt: ISO PMID:17550320
- Mir155: ISO PMID:30653586
- Mir192: ISO PMID:26456596
- Mir21a: ISO PMID:26456596
- Mir23b: ISO from CTD PMID:34418280
- Mir494: exacerbates, ISO PMID:30314946 | severity, ISO PMID:30314946
- Mki67: ISO from ClinVar | disease progression, ISO PMID:12903495
- Mmab: ISO from ClinVar PMID:25741868
- Mmp2: ISO PMID:15213623 | disease progression, ISO PMID:19629755
- Mmp9: ISO PMID:15213623; ISO PMID:16463672
- Mocs1 (molybdenum cofactor synthesis 1): ISO from ClinVar PMID:28492532
- Morc2a: ISO from ClinVar PMID:17576681
- Msln: ISO from CTD PMID:14576474
- Mthfr: susceptibility, ISO PMID:17201138
- Mttp: ISO from ClinVar PMID:25741868
- Muc1: ISO PMID:15213623; ISO PMID:18081149; ISO PMID:19055478; 1 more | disease progression, ISO PMID:19639217
- Muc16: ISO PMID:1653472
- Muc2: ISO PMID:11680592
- Muc3a: ISO PMID:11680592
- Muc4 (mucin 4): ISO from ClinVar; ISO PMID:19082442 | disease progression, ISO PMID:14752841
- Muc5ac: ISO PMID:11680592 | disease progression, ISO PMID:14508831
- Muc5b: ISO PMID:11680592
- Muc6: ISO PMID:10209489
- Myh11: ISO from ClinVar PMID:25741868
- Myh14: ISO from ClinVar PMID:24033266
- Myh7: ISO from ClinVar PMID:24033266
- Mymk: ISO from ClinVar PMID:25741868
- Myo3a: ISO from ClinVar PMID:24033266
- Myrf: ISO from ClinVar PMID:25741868
- Nagpa (N-acetylglucosamine-1-phosphodiester alpha-N-acetylglucosaminidase): ISO from ClinVar PMID:25741868
- Nat2: ISO PMID:15901993
- Nbas: ISO from ClinVar PMID:25741868
- Ncam1: ISO PMID:12031086
- Ndrg1: ISO from ClinVar PMID:25741868
- Ndufs4 (NADH:ubiquinone oxidoreductase core subunit S4): ISO from ClinVar PMID:28492532
- Neo1: ISO from ClinVar PMID:25741868
- Nfatc1: ISO from ClinVar PMID:25741868
- Nfkb2: ISO from ClinVar PMID:24033266
- Nlrp1a: ISO from ClinVar PMID:25741868
- Nos2: ISO PMID:16094703; ISO from CTD PMID:16818635
- Notch1: ISO from ClinVar; ISO PMID:15887117
- Nox1: ISO from ClinVar PMID:25741868
- Nr1h4: disease progression, ISO PMID:24255171
- Nrxn2: ISO from ClinVar PMID:25741868
- Nsun2: ISO from ClinVar PMID:28492532
- Nt5c3: ISO from ClinVar PMID:25741868
- Nup155: ISO from ClinVar PMID:25741868
- Nup205: ISO from ClinVar PMID:25741868
- Ofd1: ISO from ClinVar PMID:25741868
- Ogg1: disease progression, ISO PMID:11260864; ISO PMID:11866974
- Osbp2: ISO PMID:21763455
- Osbpl7: ISO PMID:21763455
- Otogl: ISO from ClinVar PMID:24033266
- P3h1: ISO from ClinVar PMID:25741868
- Pafah1b1: ISO from ClinVar PMID:25741868
- Palb2: ISO from ClinVar PMID:17200668
- Panx2: disease progression, ISO PMID:31687280
- Park7: ISO from ClinVar PMID:25741868
- Pawr: ISO PMID:20724592
- Pbrm1: ISO from ClinVar; ISO from CTD PMID:24185509
- Pcx: ISO from ClinVar PMID:23973720
- Pdgfrb: ISO from ClinVar PMID:25741868
- Peg3 (paternally expressed 3): ISO from CTD PMID:22561520
- Pes1 (pescadillo ribosomal biogenesis factor 1): ISO from CTD PMID:34845814
- Pex5: ISO from ClinVar PMID:25741868
- Pgap1: ISO from ClinVar PMID:25741868
- Pgm2 (phosphoglucomutase 2): ISO from ClinVar PMID:25741868
- Phex: ISO from ClinVar PMID:25741868
- Phgdh (3-phosphoglycerate dehydrogenase): ISO from ClinVar PMID:25741868
- Phyh: ISO from ClinVar PMID:25741868
- Pi4ka: ISO from ClinVar PMID:25741868
- Piezo2: ISO from ClinVar PMID:25741868
- Piga (phosphatidylinositol glycan anchor biosynthesis, class A): ISO from ClinVar PMID:10087994
- Pign: ISO from ClinVar PMID:25741868
- Pir: disease progression, ISO PMID:31687280
- Pkd1: ISO from ClinVar PMID:25741868
- Pkd1l1: ISO from ClinVar PMID:25741868
- Pkhd1: ISO from ClinVar PMID:25741868
- Pms2: ISO from ClinVar PMID:25741868
- Pnpla6: ISO from ClinVar PMID:28492532
- Pole: ISO from ClinVar PMID:25741868
- Polr3a: ISO from ClinVar PMID:25741868
- Ppia: ameliorates, ISO PMID:21871105
- Ppib: ISO from ClinVar PMID:25741868
- Ppp3ca: ISO from ClinVar | disease progression, ISO PMID:31687280
- Prex2: sexual dimorphism, ISO PMID:28000796
- Prkaca: ISO from CTD PMID:26258846
- Prkacb: ISO from CTD PMID:26258846
- Prodh: ISO from ClinVar PMID:28492532
- Prrg4: disease progression, ISO PMID:31687280
- Prss2: ISO PMID:8621252
- Prss56: disease progression, ISO PMID:31687280
- Pstpip1: ISO from ClinVar PMID:28492532
- Pten: IMP PMID:23376645; ISO from CTD PMID:27022031
- Ptgs1: ISO from ClinVar PMID:25741868
- Ptgs2: ISO from ClinVar; ISO from CTD PMID:16818635; ISO PMID:19621664
- Ptpro: ISO from ClinVar PMID:25741868
- Pts: ISO from ClinVar PMID:28492532
- Rab3gap2: ISO from ClinVar PMID:25741868
- Rapsn (receptor-associated protein of the synapse): ISO from ClinVar PMID:25741868
- Rars2: ISO from ClinVar PMID:25741868
- Rassf8: disease progression, ISO PMID:31687280
- Reg1: susceptibility, ISO PMID:11343228
- Reln: ISO from ClinVar PMID:28492532
- Ret: ISO from ClinVar PMID:25741868
- Rigi: ISO from ClinVar PMID:25741868
- Rnf39: disease progression, ISO PMID:31687280
- Rnf43: ISO from CTD PMID:22561520 | exacerbates, ISO PMID:22561520
- Robo2: ISO from CTD PMID:22561520
- Rpgr: ISO from ClinVar PMID:24033266
- Rpn2: ISO from ClinVar PMID:25741868
- Runx3: ISO PMID:19827872
- Sacs: ISO from ClinVar PMID:19779133
- Scarb1: ISO from ClinVar PMID:25741868
- Scn2a: ISO from ClinVar PMID:25741868
- Scn8a: ISO from ClinVar PMID:25741868
- Sec24d (SEC24 homolog D, COPII coat complex component): ISO from ClinVar PMID:25741868
- Serpina7 (serine (or cysteine) peptidase inhibitor, clade A (alpha-1 antiproteinase, antitrypsin), member 7): ISO from ClinVar PMID:25741868
- Setd5: ISO from ClinVar PMID:25741868
- Shank3 (SH3 and multiple ankyrin repeat domains 3): ISO from ClinVar PMID:25741868
- Slc16a1: ISO from ClinVar PMID:25741868
- Slc17a5: ISO from ClinVar PMID:25741868
- Slc22a14: ISO from ClinVar PMID:25741868
- Slc39a7: ISO from ClinVar PMID:25741868
- Slc4a4: disease progression, ISO PMID:31687280
- Slc52a3: ISO from ClinVar PMID:25741868
- Slc5a1: ISO from ClinVar PMID:24033266
- Slc5a5: ISO from CTD PMID:17408651
- Slc60a1: disease progression, ISO PMID:31687280
- Slc7a5: disease progression, ISO PMID:25475870 | treatment, ISO PMID:24131658; ISO PMID:28347255
- Smad4 (SMAD family member 4): ISO from CTD PMID:22561520
- Smarcal1: ISO from ClinVar PMID:25741868
- Snap25: ISO from ClinVar PMID:25741868
- Snx10: ISO from ClinVar PMID:25741868
- Socs3: severity, ISO PMID:26485275
- Sord: ISO from ClinVar PMID:25741868
- Sox17: severity, ISO PMID:20816680
- Sox2: disease progression, ISO PMID:31687280
- Sp110 (Sp110 nuclear body protein): ISO from ClinVar PMID:25741868
- Spast: ISO from ClinVar PMID:25741868
- Stat3 (signal transducer and activator of transcription 3): ISO from ClinVar PMID:25741868
- Stra6: ISO from ClinVar PMID:25741868
- Stt3a: ISO from ClinVar PMID:25741868
- Syn1: ISO from ClinVar PMID:26467025
- Syne1: ISO from ClinVar PMID:25741868
- Synpo: ISO from ClinVar PMID:28492532
- Syt2: ISO from ClinVar PMID:25741868
- Szt2 (SZT2 subunit of KICSTOR complex): ISO from ClinVar PMID:25741868
- Taf15: ISO from ClinVar PMID:25741868
- Tap1: ISO from ClinVar PMID:24033266
- Tbc1d4: ISO from ClinVar PMID:25741868
- Tcof1: ISO from ClinVar PMID:25741868
- Tek: ISO from ClinVar PMID:25741868
- Tfg: ISO from ClinVar PMID:25741868
- Tgfb1 (transforming growth factor, beta 1): ISO PMID:12632524 | disease progression, ISO PMID:16083599
- Tgfbr2: ISO PMID:12632524
- Tgm1: ISO from ClinVar PMID:10914678
- Thbs1: ISO PMID:12213730; ISO PMID:16465407 | disease progression, ISO PMID:11927969
- Tia1: ISO from ClinVar PMID:25741868
- Tmc1: ISO from ClinVar PMID:28492532
- Tmem126a: ISO from ClinVar PMID:25741868
- Tmem67: ISO from ClinVar PMID:16199547
- Tnc (tenascin C): ISO from ClinVar | severity, ISO PMID:20816680
- Tnfaip3: severity, ISO PMID:26485275
- Tnnt1: ISO from ClinVar PMID:25741868
- Tnxb: ISO from ClinVar PMID:24033266
- Tor1aip1: ISO from ClinVar PMID:25741868
- Trappc9 (trafficking protein particle complex 9): ISO from ClinVar PMID:25741868
- Trio: ISO from ClinVar PMID:25741868
- Trip11: ISO from ClinVar PMID:25741868
- Trp53 (transformation related protein 53): EXP from CTD PMID:16818635; ISO from CTD PMID:22561520
- Trpv4: ISO from ClinVar PMID:25741868
- Trrap: ISO from ClinVar PMID:25741868
- Tsc1: ISO from ClinVar PMID:25741868
- Tsc2: ISO from ClinVar PMID:24033266
- Ttr: ISO PMID:18275060
- Tubgcp4 (tubulin, gamma complex component 4): ISO from ClinVar PMID:28492532
- Uba1: ISO from ClinVar PMID:25741868
- Uchl1: ISO from ClinVar PMID:25741868
- Ugt1a9 (UDP glucuronosyltransferase 1 family, polypeptide A9): ISO PMID:9230212
